Gene set: TG(24:1(15Z)/22:1(13Z)/24:1(15Z))
Species: Homo sapiens
Database: Harmonizome dataset HMDB Metabolites of Enzymes
Link: http://www.hmdb.ca/metabolites/HMDB52125
Set type: metabolite
Association: protein-metabolite associations by manual literature curation
Measurement: association by literature curation

Genes (34):
P4HB, LPL, CES1, LIPG, APOA4, DGAT2, MOGAT1, LIPF, MOGAT3, CD36, PNPLA4, APOA1, CETP, CPT1B, PLB1, PNLIP, PNPLA3, MOGAT2, CEL, APOC3, CPT2, LIPA, MGLL, LIPE, APOE,
PNLIPRP1, PNLIPRP2, DGAT1, SLC27A1, LIPC, APOB, APOA5, MTTP, CPT1A
